FOXA3 (forkhead box A3) (part 1 of 2)
Homo sapiens, TFLink, small- and large-scale evidence

Targets (6470):
A1BG, A1CF, A2M, A3GALT2, AAAS, AADAT, AAMDC, AANAT, AAR2, AARS2, AARSD1, AASDH, AASS, AATF, ABCA10, ABCA3, ABCA4, ABCA5, ABCA6, ABCA9, ABCB10, ABCB4, ABCB7, ABCB9, ABCC11,
ABCC2, ABCC3, ABCC4, ABCC5, ABCC6, ABCD3, ABCD4, ABCE1, ABCF2, ABCG1, ABCG5, ABCG8, ABHD1, ABHD11, ABHD12, ABHD13, ABHD16A, ABHD17A, ABHD4, ABHD6, ABHD8, ABI2, ABITRAM, ABLIM1, ABLIM2,
ABR, ABRAXAS2, ABT1, ABTB1, ABTB2, ACAA1, ACACA, ACACB, ACAD8, ACAD9, ACADSB, ACAP3, ACBD3, ACBD4, ACBD5, ACBD7, ACD, ACE2, ACER2, ACIN1, ACKR2, ACO2, ACOT13, ACOT6, ACOT7,
ACOT9, ACOX2, ACOX3, ACP2, ACP3, ACSF3, ACSL1, ACSL3, ACSL4, ACSL5, ACSL6, ACSM1, ACSM2B, ACSM3, ACSS1, ACSS2, ACSS3, ACTB, ACTG1, ACTL6B, ACTMAP, ACTN1, ACTR1A, ACTR3, ACVR1,
ACVR1C, ACVR2B, ACY1, ACYP2, ADA, ADAM11, ADAM15, ADAM17, ADAM22, ADAM28, ADAMTS13, ADAMTS9, ADAMTSL5, ADAP2, ADAR, ADAT2, ADAT3, ADCY10, ADCY4, ADCY6, ADCY7, ADD1, ADD3, ADGRA3, ADGRB3,
ADGRE3, ADGRF3, ADGRG3, ADGRG6, ADGRG7, ADGRL1, ADH4, ADH5, ADH6, ADHFE1, ADISSP, ADK, ADNP, ADORA2A, ADPGK, ADPRM, ADPRS, ADRA1A, ADRA1B, ADRA1D, ADRM1, ADSL, ADSS1, AEBP2, AFAP1,
AFF1, AFF4, AFG1L, AFG2A, AFMID, AFP, AGAP1, AGAP3, AGBL5, AGFG1, AGGF1, AGK, AGL, AGMAT, AGMO, AGPAT3, AGPS, AGRN, AGT, AGXT, AHCYL1, AHCYL2, AHDC1, AHSG, AIDA,
AIF1, AIFM2, AIG1, AIRIM, AJAP1, AJUBA, AK2, AK5, AK7, AKAIN1, AKAP1, AKAP10, AKAP11, AKAP17A, AKAP3, AKAP7, AKAP8, AKAP9, AKIP1, AKR1A1, AKR1B10, AKR1C1, AKR1C2, AKR1C3, AKR1C4,
AKT1S1, AKT2, AKT3, AKTIP, ALAD, ALAS1, ALB, ALCAM, ALDH18A1, ALDH1A2, ALDH1B1, ALDH1L1, ALDH3A1, ALDH3A2, ALDH3B1, ALDH6A1, ALDOA, ALDOC, ALG1, ALG10, ALG10B, ALG11, ALG14, ALG1L1P, ALG1L2,
ALG3, ALG5, ALG9, ALKBH1, ALKBH2, ALKBH3, ALKBH4, ALKBH6, ALOX12B, ALPK2, ALS2, ALYREF, AMBP, AMBRA1, AMD1, AMDHD2, AMER3, AMFR, AMH, AMMECR1L, AMN1, AMOTL2, AMPD3, ANAPC10, ANAPC11,
ANAPC16, ANAPC4, ANAPC5, ANG, ANGEL1, ANGPTL1, ANGPTL8, ANKAR, ANKDD1B, ANKEF1, ANKFY1, ANKHD1, ANKRD1, ANKRD11, ANKRD13A, ANKRD13C, ANKRD13C-DT, ANKRD16, ANKRD17, ANKRD2, ANKRD20A4P, ANKRD24, ANKRD28, ANKRD29, ANKRD36,
ANKRD36B, ANKRD37, ANKRD40, ANKRD42, ANKRD46, ANKRD54, ANKRD62, ANKRD65, ANKS1A, ANKS3, ANKS4B, ANKUB1, ANO3, ANO5, ANO8, ANXA10, ANXA2, ANXA4, ANXA9, AOC2, AOPEP, AP1AR, AP1B1, AP1G1, AP1G2,
AP1M1, AP1M2, AP1S1, AP1S2, AP2A2, AP2B1, AP2M1, AP2S1, AP3B1, AP3B2, AP3M2, AP3S1, AP3S2, AP4B1, AP4E1, AP4M1, AP4S1, AP5M1, AP5S1, APAF1, APBB2, APC2, API5, APLP2, APMAP,
APOA1, APOA2, APOA4, APOA5, APOB, APOBEC3C, APOBEC3D, APOC2, APOC3, APOC4, APOE, APOF, APOH, APOL1, APOL2, APOLD1, APOO, APP, APPL2, APTX, AQP10, AQP3, AQP7, AQR, ARAP1,
ARAP3, ARB2A, AREL1, ARF3, ARF4, ARF5, ARF6, ARFGAP1, ARFGAP2, ARFGAP3, ARFGEF2, ARFRP1, ARG1, ARG2, ARHGAP1, ARHGAP11A, ARHGAP12, ARHGAP17, ARHGAP18, ARHGAP23, ARHGAP24, ARHGAP25, ARHGAP26, ARHGAP4, ARHGAP40,
ARHGDIA, ARHGDIB, ARHGEF1, ARHGEF12, ARHGEF16, ARHGEF17, ARHGEF18, ARHGEF2, ARHGEF28, ARHGEF39, ARHGEF7, ARID1A, ARID1B, ARID2, ARID5B, ARIH1, ARK2N, ARL14EP, ARL17A, ARL4A, ARL4D, ARL5A, ARL5B, ARL6IP5, ARL8B,
ARMC1, ARMC5, ARMC7, ARMCX5, ARMH1, ARNT, ARPC1A, ARPC3, ARPC5, ARPP19, ARRB1, ARRDC2, ARRDC3, ARSA, ARSB, ARSF, ARX, ASAH1, ASAP2, ASB1, ASB16, ASB3, ASB8, ASB9, ASCC1,
ASCC2, ASDURF, ASF1B, ASGR1, ASGR2, ASH1L, ASL, ASMTL, ASNSD1, ASPSCR1, ASTE1, ASTN2, ASXL2, ATAD2, ATAD2B, ATAD5, ATAT1, ATE1, ATF1, ATF2, ATF3, ATF5, ATF6, ATF7-NPFF, ATF7IP,
ATF7IP2, ATG12, ATG14, ATG16L1, ATG16L2, ATG3, ATG4B, ATG4C, ATG7, ATL1, ATMIN, ATN1, ATOH8, ATOSA, ATOX1, ATP11A, ATP13A2, ATP13A4, ATP1A1, ATP1B1, ATP23, ATP2A2, ATP2A3, ATP2B1, ATP2B4,
ATP2C1, ATP2C2, ATP5F1D, ATP5MC1, ATP5MC2, ATP5MC3, ATP5MG, ATP5MJ, ATP5PF, ATP6AP1, ATP6V0A1, ATP6V0B, ATP6V0D1, ATP6V0E1, ATP6V1B1, ATP6V1B2, ATP6V1C1, ATP6V1D, ATP6V1G2, ATP6V1G2-DDX39B, ATP6V1H, ATP7B, ATP8B1, ATP9B, ATPAF1,
ATPAF2, ATPSCKMT, ATR, ATRN, ATXN1, ATXN1L, ATXN2L, ATXN3, ATXN7, ATXN7L3B, AUP1, AURKA, AURKAIP1, AURKB, AUTS2, AVIL, AVPI1, AXIN2, AZGP1, B3GAT3, B3GNT2, B3GNT8, B4GALNT1, B4GALT2, B4GALT4,
B4GALT6, B4GALT7, B4GAT1, BAALC, BACE1, BACH1, BACH2, BAG5, BAHCC1, BAIAP2, BAMBI, BANP, BAP1, BARHL1, BARX2, BASP1, BATF, BATF2, BAX, BAZ1A, BAZ1B, BAZ2A, BAZ2B, BBOX1, BBS1,
BBS12, BBS5, BBS9, BBX, BCAP31, BCAR1, BCAR3, BCAS2, BCAS3, BCAT2, BCKDHA, BCKDK, BCL10, BCL11B, BCL2L11, BCL2L14, BCL6, BCL6B, BCL7C, BCL9L, BCLAF1, BCO2, BCORL1, BCR, BCS1L,
BDH1, BDP1, BECN1, BEND3, BEND6, BEST1, BET1, BFSP1, BHLHE40, BICD1, BICDL1, BICDL2, BICRA, BICRAL, BIK, BIN1, BIRC2, BIRC5, BIVM, BKGD, BLM, BLOC1S1, BLOC1S5, BLOC1S5-TXNDC5, BLTP2,
BLTP3A, BMAL1, BMERB1, BMF, BMPR1A, BMPR2, BMS1, BNIP1, BNIP3, BNIP3L, BOD1, BOD1L1, BOLA1, BOLA3, BORA, BORCS7, BORCS7-ASMT, BORCS8, BPHL, BPIFB1, BPIFB2, BPNT1, BPTF, BRAF, BRD1,
BRD2, BRD3, BRD3OS, BRD9, BRF2, BRK1, BRME1, BRMS1, BROX, BSCL2, BSDC1, BSG, BTBD1, BTBD10, BTBD16, BTBD18, BTBD19, BTBD3, BTBD8, BTC, BTD, BTF3L4, BTG1, BTG3, BTK,
BUB1, BUB1B, BUB3, BUD23, BUD31, BZW1, C10orf90, C11orf52, C11orf68, C12orf43, C12orf57, C12orf76, C15orf40, C17orf113, C17orf58, C17orf75, C18orf21, C18orf32, C19orf44, C19orf47, C19orf53, C19orf73, C1D, C1GALT1, C1GALT1C1L,
C1orf159, C1orf174, C1orf210, C1orf52, C1QBP, C1QTNF1, C1QTNF6, C1RL, C1S, C2, C21orf58, C22orf46P, C2CD2, C2CD3, C2CD5, C2orf42, C2orf76, C2orf81, C3, C3orf38, C3orf80, C4BPA, C4BPB, C4orf33, C4orf36,
C4orf46, C5, C5AR1, C5orf15, C5orf24, C5orf34, C5orf47, C6, C6orf47, C6orf62, C6orf89, C7orf25, C7orf57, C8A, C8B, C8orf33, C8orf76, C8orf82, C9orf57, C9orf72, C9orf78, CA2, CA5A, CA8, CAAP1,
CAB39, CABLES1, CABLES2, CABP1, CACNA1A, CACNA1D, CACNA2D4, CACNB1, CACNB3, CACNG2, CACTIN, CACUL1, CACYBP, CADM2, CADPS, CAGE1, CALB1, CALCOCO1, CALD1, CALM1, CALM2, CALM3, CALML4, CALR3, CAMK1,
CAMK2B, CAMK2G, CAMKK2, CAMKMT, CAMP, CAMTA2, CAND1, CANX, CAP2, CAPG, CAPN10, CAPN13, CAPN15, CAPN2, CAPN5, CAPN7, CAPN8, CAPRIN1, CAPRIN2, CAPS2, CAPZA1, CAPZA2, CARD10, CARD19, CARD8,
CARINH, CARMIL2, CARNMT1, CARS2, CASC3, CASD1, CASKIN1, CASP10, CASP4, CASP8, CASP9, CAST, CASTOR2, CASTOR3P, CASZ1, CATSPERD, CATSPERG, CAV1, CAVIN2, CBFA2T2, CBLB, CBLL1, CBLN3, CBR4, CBS,
CBX2, CBX7, CBX8, CC2D1A, CC2D1B, CCAR1, CCAR2, CCDC102B, CCDC106, CCDC107, CCDC112, CCDC117, CCDC12, CCDC121, CCDC122, CCDC125, CCDC13, CCDC134, CCDC137, CCDC142, CCDC144A, CCDC144NL, CCDC146, CCDC149, CCDC150,
CCDC157, CCDC159, CCDC163, CCDC170, CCDC174, CCDC183, CCDC186, CCDC190, CCDC191, CCDC192, CCDC25, CCDC30, CCDC40, CCDC43, CCDC51, CCDC57, CCDC59, CCDC66, CCDC68, CCDC71, CCDC77, CCDC78, CCDC83, CCDC86, CCDC88A,
CCDC88B, CCDC88C, CCDC90B, CCDC91, CCDC92, CCDC97, CCDC9B, CCER1, CCL15, CCL15-CCL14, CCL16, CCL20, CCM2, CCN1, CCN2, CCN5, CCNA2, CCNB1, CCNB1IP1, CCNC, CCND1, CCND3, CCNDBP1, CCNE2, CCNG1,
CCNG2, CCNH, CCNI, CCNJ, CCNJL, CCNK, CCNL1, CCNP, CCNT1, CCPG1, CCS, CCSAP, CCSER2, CCT3, CCT4, CCT5, CCT6A, CCT8, CCZ1, CCZ1B, CD109, CD163L1, CD22, CD274, CD276,
CD300LG, CD302, CD37, CD63, CD68, CD8A, CD99, CDAN1, CDC14A, CDC14B, CDC16, CDC23, CDC25B, CDC26, CDC37L1, CDC42SE1, CDC50A, CDC6, CDC73, CDCA2, CDCA4, CDCA5, CDCA7L, CDCA8, CDH15,
CDH23, CDH24, CDIP1, CDIPT, CDK11A, CDK11B, CDK12, CDK13, CDK2AP1, CDK3, CDK4, CDK5, CDK5RAP1, CDK5RAP2, CDK5RAP3, CDK6, CDK7, CDKAL1, CDKL1, CDKL3, CDKL4, CDKN1B, CDKN2A, CDKN2AIP, CDKN2C,
CDON, CDPF1, CDR2, CDV3, CDYL, CDYL2, CEACAM1, CEBPA, CEBPB, CEBPG, CEL, CELF1, CELSR1, CEMP1, CENPB, CENPC, CENPH, CENPK, CENPQ, CENPS, CENPS-CORT, CENPT, CENPU, CENPW, CEP104,
CEP112, CEP120, CEP131, CEP164, CEP170, CEP19, CEP250, CEP295, CEP350, CEP43, CEP55, CEP70, CEP76, CEP89, CEP97, CEPT1, CERCAM, CERS2, CERS4, CES1, CES2, CES3, CES5A, CETN2, CFAP119,
CFAP126, CFAP157, CFAP20, CFAP206, CFAP410, CFAP418, CFAP43, CFAP52, CFAP54, CFAP57, CFAP58, CFAP61, CFAP65, CFAP69, CFAP74, CFAP90, CFB, CFD, CFDP1, CFHR4, CFL1, CFLAR, CGB1, CGB2, CGGBP1,
CGNL1, CGRRF1, CHCHD1, CHCHD4, CHCHD5, CHCHD7, CHD1, CHD1L, CHD2, CHD4, CHD6, CHD8, CHD9, CHDH, CHEK1, CHEK2, CHERP, CHI3L2, CHIC2, CHID1, CHKA, CHLSN, CHMP1B, CHMP2A, CHMP3,
CHMP4B, CHMP4C, CHMP7, CHN2, CHORDC1, CHP1, CHPF2, CHPT1, CHRAC1, CHRNA3, CHRNA7, CHRNB2, CHRNB4, CHST13, CHST15, CHST8, CHTOP, CIAO2A, CIAO3, CIC, CIDEC, CILK1, CIMAP1C, CIMAP3, CIMIP2B,
CIMIP2C, CINP, CIP2A, CIRBP, CIRSR, CISD1, CISH, CIT, CITED1, CITED2, CKAP2L, CKAP5, CKLF, CKLF-CMTM1, CLASP1, CLASP2, CLCN7, CLDN1, CLDN12, CLDN14, CLDN15, CLDN16, CLDN23, CLDN4, CLDN6,
CLDN7, CLEC16A, CLECL1, CLGN, CLIC4, CLINT1, CLIP1, CLK3, CLK4, CLMN, CLN3, CLN5, CLN6, CLN8, CLNS1A, CLP1, CLPB, CLPX, CLTB, CLUH, CLUL1, CMBL, CMC1, CMC2, CMIP,
CMPK1, CMSS1, CMTM3, CMTM8, CMTR1, CNBP, CNDP2, CNGA1, CNIH1, CNIH2, CNIH3, CNIH4, CNKSR3, CNN3, CNNM3, CNOT10, CNOT11, CNOT2, CNOT6, CNOT8, CNP, CNPPD1, CNPY2, CNPY4, CNST,
CNTROB, COA5, COA8, COASY, COG1, COG2, COG3, COIL, COL16A1, COL27A1, COL2A1, COL7A1, COL9A2, COL9A3, COMMD1, COMMD2, COMMD3, COMMD3-BMI1, COMMD4, COMMD5, COMMD6, COMMD7, COMMD9, COMT, COMTD1,
COP1, COPA, COPB1, COPE, COPG2, COPS2, COPS5, COPS6, COPS7B, COPS8, COPS9, COQ2, COQ5, COQ8A, COQ8B, CORO1B, CORO2A, CORO7, CORO7-PAM16, COTL1, COX10, COX11, COX15, COX16, COX17,
COX20, COX5B, COX6A1, COX6B2, COX6C, COX7A2, COX7B, COX8A, CP, CPAP, CPB2, CPD, CPE, CPEB2, CPEB3, CPLX2, CPN1, CPNE8, CPOX, CPQ, CPS1, CPSF1, CPSF2, CPSF3, CPSF4,
CPSF4L, CPSF6, CRACD, CRADD, CRAMP1, CRAT, CRBN, CRCP, CREB1, CREB3, CREB3L4, CREB5, CREBL2, CREBRF, CREG2, CRHR1, CRIM1, CRIPT, CRIPTO, CRK, CRKL, CRLS1, CRTC1, CRTC2, CRY1,
CRY2, CRYBA2, CRYBG1, CRYGC, CRYGD, CRYM, CRYZ, CS, CSAD, CSDE1, CSF2, CSF3, CSGALNACT2, CSK, CSNK1D, CSNK1G1, CSNK1G2, CSNK2A1, CSNK2A2, CSPP1, CSRNP2, CST3, CST5, CST9, CSTA,
CSTF1, CSTF2, CSTF3, CSTPP1, CT62, CTBS, CTCF, CTDNEP1, CTDP1, CTDSP1, CTDSP2, CTIF, CTNNB1, CTNNBIP1, CTNNBL1, CTNND1, CTNS, CTR9, CTSA, CTSB, CTSC, CTSD, CTSH, CTSL, CTTN,
CTU1, CTU2, CTXN2, CUEDC1, CUEDC2, CUL1, CUL3, CUL4A, CUL4B, CUL7, CUL9, CUTC, CUX1, CWC15, CWC25, CWC27, CWF19L1, CWF19L2, CXADR, CXCL12, CXCL13, CXCL16, CXCL17, CXCL2, CXCL8,
CXXC1, CXXC5, CYB561D1, CYB5A, CYB5D1, CYB5D2, CYB5R4, CYBA, CYGB, CYLD, CYP20A1, CYP21A2, CYP2D6, CYP2E1, CYP2R1, CYP2W1, CYP3A4, CYP3A43, CYP3A7, CYP46A1, CYP4A11, CYP4F11, CYP4F12, CYP4F3, CYP4X1,
CYP7A1, CYP8B1, CYREN, CYSTM1, DAAM1, DAB1, DAB2IP, DACT3, DAG1, DAGLA, DAGLB, DAP3, DAPK1, DAPK2, DAZAP1, DBF4, DBF4B, DBI, DBNDD1, DBNL, DBP, DCAF11, DCAF13, DCAF17, DCAF8,
DCBLD2, DCHS2, DCLRE1B, DCLRE1C, DCP1A, DCP1B, DCP2, DCPH1, DCTN1, DCTN3, DCTPP1, DCUN1D2, DCUN1D4, DCUN1D5, DCXR, DDB2, DDC, DDHD2, DDIAS, DDIT4, DDR1, DDX1, DDX10, DDX11, DDX17,
DDX18, DDX25, DDX27, DDX3X, DDX41, DDX42, DDX49, DDX5, DDX51, DDX55, DDX56, DEAF1, DECR2, DEDD, DEDD2, DEK, DEMA1, DENND10, DENND2B, DENND2C, DENND3, DENND4A, DENND4B, DENND5A, DENND5B,
DENR, DEPDC5, DEPDC7, DEPP1, DERL2, DET1, DFFA, DFFB, DGAT1, DGAT2, DGCR2, DGCR8, DGKA, DGKD, DGKG, DHDDS, DHODH, DHRS1, DHRS12, DHRS13, DHRS2, DHRS4L2, DHRS7, DHRS7B, DHRS9,
DHTKD1, DHX15, DHX16, DHX30, DHX32, DHX33, DHX34, DHX37, DHX38, DHX40, DHX8, DIABLO, DIAPH1, DIDO1, DIMT1, DIO1, DIP2B, DIP2C-AS1, DIS3, DISC1, DIXDC1, DKC1, DKKL1, DLC1, DLEU1,
DLG2, DLGAP4, DLGAP5, DLST, DLX1, DLX2, DLX4, DMAP1, DMD, DMGDH, DMKN, DMPK, DMXL1, DNAAF1, DNAAF11, DNAAF19, DNAAF3, DNAAF5, DNAH11, DNAH2, DNAI1, DNAJB11, DNAJB12, DNAJB13, DNAJB2,
DNAJB5, DNAJB6, DNAJC10, DNAJC11, DNAJC12, DNAJC14, DNAJC19, DNAJC2, DNAJC25, DNAJC25-GNG10, DNAJC27, DNAJC30, DNAJC7, DNAJC8, DNALI1, DNER, DNLZ, DNM1, DNM1L, DNM3, DNMT1, DNMT3A, DNPEP, DNPH1, DNTTIP1,
DNTTIP2, DOC2A, DOCK4, DOCK6, DOHH, DOK4, DOK6, DOK7, DONSON, DOP1A, DOP1B, DORIP1, DOT1L, DPAGT1, DPCD, DPEP2, DPF1, DPH1, DPH5, DPH7, DPM3, DPP9, DPY19L1, DPY19L4, DPY30,
DPYSL2, DPYSL4, DQX1, DR1, DRAM1, DRAM2, DRAP1, DRC12, DRC2, DRC3, DRC4, DRC7, DRC8, DRG1, DRG2, DSC2, DSP, DST, DSTN, DSTYK, DTD2, DTL, DTNA, DTWD1, DTYMK,
DUS1L, DUSP1, DUSP10, DUSP11, DUSP14, DUSP16, DUSP23, DUSP5, DUSP6, DUSP9, DVL1, DYM, DYNC1H1, DYNC2I1, DYNLL1, DYNLRB2, DYNLT2B, DYNLT3, DYNLT4, DYRK1A, DYRK2, DYRK4, DZIP3, E2F2, E2F3,
E2F4, E2F6, EAF1, EAPP, EARS2, EBAG9, EBF4, EBNA1BP2, ECD, ECE2, ECH1, ECHDC1, ECI1, ECRG4, ECSIT, ECT2, EDA2R, EDC3, EDC4, EDDM13, EEA1, EEF1A1, EEF1AKMT2, EEF1AKMT4, EEF1AKMT4-ECE2,
EEF1B2, EEF1D, EEF2K, EEFSEC, EEPD1, EFCAB11, EFCAB13, EFCAB14, EFHB, EFHC1, EFL1, EFNA1, EFNB2, EFR3A, EFR3B, EFTUD2, EGLN2, EHBP1, EHD1, EHD2, EHD4, EHF, EHHADH, EHMT1, EI24,
EID2, EIF1, EIF1AY, EIF1B, EIF2AK4, EIF2B1, EIF2B3, EIF2B4, EIF2B5, EIF2D, EIF2S1, EIF2S2, EIF2S3, EIF3B, EIF3D, EIF3E, EIF3F, EIF3G, EIF3H, EIF3I, EIF3L, EIF3M, EIF4A1, EIF4A2, EIF4E2,
EIF4EBP2, EIF4EBP3, EIF4G2, EIF5A2, EIF5B, EIF6, ELAPOR1, ELF1, ELF2, ELK3, ELK4, ELL, ELL2, ELOB, ELOC, ELOF1, ELOVL1, ELOVL2, ELOVL3, ELOVL6, ELOVL7, ELP1, ELP2, ELP3, ELP5,
EMC1, EMC7, EME1, EME2, EMG1, EML1, EML2, EML4, EMP2, ENAH, ENC1, ENDOG, ENKD1, ENKUR, ENO1, ENO2, ENOSF1, ENOX2, ENPP3, ENPP7, ENTPD2, ENTPD6, ENTPD8, ENTR1, ENTREP3,
EOGT, EOLA1, EOLA2, EP300, EP400P1, EPB41L1, EPB41L4B, EPC1, EPC2, EPCAM, EPHA1, EPHA2, EPHB4, EPHX1, EPHX2, EPM2A, EPN1, EPO, EPOR, EPRS1, EPS15, EPS8, EPS8L2, EPS8L3, ERAP1,
ERBB2, ERBB3, ERCC1, ERCC2, ERCC4, ERCC5, ERCC6L2, ERF, ERGIC2, ERH, ERI1, ERICH1, ERLEC1, ERLIN1, ERLIN2, ERMN, ERN1, ERRFI1, ERV3-1, ERVK3-1, ESAM, ESCO1, ESCO2, ESF1, ESPL1,
ESPN, ESRP2, ESYT1, ESYT3, ETAA1, ETFDH, ETHE1, ETNK2, ETS2, ETV2, ETV3, ETV4, ETV5, ETV6, EVA1A, EVA1B, EVI5, EVI5L, EVPL, EXD1, EXD3, EXO1, EXOC2, EXOC3, EXOC3L1,
EXOC3L4, EXOC4, EXOC5, EXOC6B, EXOC7, EXOSC1, EXOSC2, EXOSC3, EXOSC5, EXOSC6, EXOSC7, EXOSC8, EXOSC9, EXPH5, EXT1, EXT2, EXTL1, EXTL3, EYS, EZH1, F10, F11, F13B, F2, F7,
F8, FA2H, FAABTP, FAAH, FAAH2, FAAP100, FAAP20, FAAP24, FABP1, FADS1, FAH, FAHD2A, FAIM, FAM107B, FAM111B, FAM114A1, FAM114A2, FAM117B, FAM131A, FAM133B, FAM135B, FAM13A, FAM149B1, FAM162A, FAM169A,
FAM171A2, FAM177A1, FAM177B, FAM184A, FAM185A, FAM186A, FAM187A, FAM193B, FAM20C, FAM219A, FAM220A, FAM227B, FAM228A, FAM228B, FAM234A, FAM237A, FAM3B, FAM43A, FAM47E, FAM53B, FAM53C, FAM76A, FAM86B1, FAM8A1, FAN1,
FANCA, FANCC, FANCD2, FANCI, FANCL, FANCM, FANK1, FARP1, FARSA, FASTKD1, FASTKD4, FAT1, FAXDC2, FBF1, FBH1, FBL, FBLN1, FBN3, FBXL12, FBXL14, FBXL17, FBXL18, FBXL5, FBXL8, FBXO15,
FBXO17, FBXO2, FBXO21, FBXO22, FBXO24, FBXO25, FBXO28, FBXO31, FBXO32, FBXO34, FBXO36, FBXO38, FBXO4, FBXO42, FBXO43, FBXO44, FBXO45, FBXO46, FBXO6, FBXW2, FBXW7, FBXW8, FBXW9, FCF1, FCGR2A,
FCGRT, FCHO1, FCHO2, FCHSD2, FDFT1, FDX2, FDXR, FEM1C, FER, FERMT2, FERMT3, FEZF1, FGA, FGB, FGD3, FGD4, FGF1, FGF20, FGF21, FGF9, FGFR1, FGFR2, FGFR4, FGG, FGGY,
FGL1, FHIT, FIBP, FIGN, FIGNL1, FILIP1L, FIRRM, FITM1, FKBP15, FKBP1A, FKBP1B, FKBP2, FKBP3, FKBP4, FKBP7, FKBPL, FKSG59, FLACC1, FLAD1, FLNA, FLNB, FLOT1, FLRT3, FLT3LG, FLYWCH1,
FMN1, FMNL1, FMNL2, FMNL3, FMR1, FN3KRP, FNBP1, FNBP4, FNDC1, FNDC3B, FNDC4, FNIP2, FNTA, FOCAD, FOSB, FOSL2, FOXA2, FOXA3, FOXB1, FOXD3, FOXJ1, FOXJ3, FOXK2, FOXN2, FOXN3,
FOXO1, FOXO3, FOXO4, FOXP1, FOXP2, FOXQ1, FOXRED2, FPGS, FPR1, FRA10AC1, FRAT1, FRAT2, FREM1, FRG1, FRK, FRMD1, FRMD4B, FRMD6, FRMD8, FRRS1, FRRS1L, FRS2, FRS3, FRYL, FSAF1,
FSD1, FSD1L, FSIP2, FST, FTCDNL1, FTH1, FTL, FTO, FUNDC2, FUT1, FUT5, FUT6, FUT8, FUZ, FXN, FXYD2, FYN, FZD1, FZD3, FZD4, FZD5, FZD9, FZR1, G2E3, G3BP1,
G6PC1, G6PC3, G6PD, GAB2, GABARAP, GABARAPL1, GABPA, GABRE, GADD45A, GADD45B, GADD45GIP1, GAL3ST1, GALE, GALK2, GALNT1, GALNT10, GALNT11, GALNT12, GALNT18, GALNT2, GALNT4, GALNT8, GALT, GAMT, GANC,
GAPDH, GAREM1, GARNL3, GARRE1, GARS1, GAS2, GAS2L3, GAS7, GATA6, GATAD1, GATAD2A, GATAD2B, GATC, GATD3B, GBA1, GBA2, GBX2, GCAT, GCHFR, GCKR, GCLC, GCLM, GCN1, GCNT2, GCNT3,
GCSH, GDAP1, GDF15, GDF5-AS1, GDI2, GDPD2, GEMIN4, GEMIN5, GEMIN6, GEMIN7, GEMIN8, GET1, GFER, GFI1, GFI1B, GFM1, GFM2, GGA2, GGACT, GGCT, GGH, GGT1, GGT7, GHDC, GHRL,
GID4, GIMAP5, GIN1, GINS1, GINS3, GIPC1, GIPR, GJB1, GK5, GLDC, GLI1, GLIPR1L1, GLIS2, GLO1, GLP2R, GLRA1, GLRX2, GLRX3, GLRX5, GLS2, GLTP, GLTPD2, GLUD1, GLYATL1, GLYCTK,
GLYR1, GMFB, GMNN, GMPPB, GNAI2, GNAI3, GNAL, GNAQ, GNAS, GNAT1, GNB1, GNB1L, GNB5, GNE, GNG4, GNL2, GNL3, GNPAT, GNPDA2, GNPNAT1, GNPTAB, GNPTG, GOLGA1, GOLGA2, GOLGA5,
GOLGA7, GOLGA7B, GOLGA8A, GOLGB1, GOLT1A, GORASP2, GOSR1, GOT2, GP2, GPAM, GPAT3, GPATCH11, GPATCH4, GPBP1L1, GPC6, GPCPD1, GPD1, GPHN, GPHRA, GPI, GPKOW, GPLD1, GPN1, GPN2, GPNMB,
GPR107, GPR108, GPR135, GPR155, GPR156, GPR158, GPR160, GPR17, GPR19, GPR21, GPR35, GPR37L1, GPR39, GPR6, GPR78, GPRC5B, GPRC5C, GPS2, GPSM1, GPSM2, GPSM3, GPT2, GPX1, GPX2, GRAMD1A,
GRAMD2B, GRAMD4, GRB7, GREB1, GRHL1, GRIA2, GRIK4, GRIN1, GRIN3B, GRK1, GRK2, GRK3, GRK4, GRM1, GRM2, GRPEL2, GRSF1, GSAP, GSDMD, GSDME, GSE1, GSK3A, GSN, GSPT1, GSS,
GSTA4, GSTCD, GSTK1, GSTM4, GSTO1, GSTZ1, GSX1, GTF2B, GTF2E2, GTF2F2, GTF2H2C, GTF2H3, GTF2H4, GTF2H5, GTF2I, GTF3A, GTF3C1, GTF3C2, GTF3C3, GTF3C5, GTF3C6, GTPBP1, GTPBP3, GTPBP4, GUCD1,
GUCY1A2, GUF1, GUSB, GVQW3, GXYLT1, GYG1, H1-0, H1-10, H1-2, H2AC11, H2AX, H2AZ2, H2BC12, H2BC14, H2BC15, H2BC17, H3-3A, H3C1, H4C1, H6PD, HAAO, HABP2, HACD1, HACD3, HACE1,
HACL1, HADHA, HADHB, HAGH, HAGHL, HAL, HAMP, HAP1, HAPLN2, HAPSTR1, HAS2, HASPIN, HAUS2, HAUS5, HAUS6, HAUS8, HAVCR1, HAX1, HBP1, HCAR2, HCN3, HDAC10, HDAC11, HDAC2, HDAC4,
HDAC5, HDAC7, HDDC2, HDGF, HEATR1, HEATR5A, HEATR5B, HEBP2, HECA, HECTD1, HECTD4, HEG1, HELB, HELQ, HELZ, HEMK1, HEMK2, HERC1, HERC3, HERPUD1, HERPUD2, HES1, HES6, HEXA, HEXIM1,
HEXIM2, HEY2, HGD, HGSNAT, HHATL, HHEX, HIBADH, HIBCH, HIC2, HID1, HIF1AN, HIGD1A, HIGD2A, HINFP, HINT1, HIP1, HIPK1, HIPK2, HIRA, HIVEP2, HK1, HK2, HLA-A, HLA-DMA, HLA-F,
HLF, HLTF, HM13, HMBOX1, HMG20B, HMGA1, HMGB1, HMGB2, HMGB3, HMGCR, HMGCS2, HMGN1, HMGN2, HMGN3, HMGN4, HMGXB3, HMGXB4, HMMR, HMOX1, HNF1A, HNF4A, HNF4G, HNMT, HNRNPA1, HNRNPAB,
HNRNPD, HNRNPF, HNRNPH1, HNRNPH3, HNRNPL, HNRNPLL, HNRNPM, HNRNPR, HNRNPU, HNRNPUL1, HNRNPUL2, HNRNPUL2-BSCL2, HOGA1, HOMER1, HOOK1, HOOK2, HOXA4, HOXA5, HOXB5, HOXC10, HOXC6, HOXC9, HP, HPCAL1, HPF1,
HPN, HPR, HPS1, HPS4, HPX, HR, HRCT1, HRG, HRH3, HROB, HS1BP3, HS2ST1, HS3ST2, HS3ST3B1, HSBP1, HSD11B2, HSD17B11, HSD17B2, HSD17B4, HSD17B6, HSD3B7, HSDL1, HSF2BP, HSF4, HSH2D,
HSP90AA1, HSP90AB1, HSPA1A, HSPA1B, HSPA1L, HSPA2, HSPA8, HSPA9, HSPB1, HSPB9, HSPD1, HSPE1, HSPE1-MOB4, HTATSF1, HTD2, HTR1A, HTR5A, HTRA2, HTT, HUS1, HVCN1, HYAL3, HYAL4, HYKK, IAH1,
IBA57, ICAM1, ICAM3, ICE1, ICE2, ID1, ID2, ID3, IDH1, IDH3B, IDH3G, IDI1, IER2, IER3, IER5, IER5L, IFFO1, IFI27L2, IFI35, IFI6, IFIT3, IFIT5, IFITM2, IFNGR1, IFRD1,
IFRD2, IFT122, IFT140, IFT20, IFT38, IFT43, IFT46, IFT56, IFT74, IFT80, IFTAP, IGDCC3, IGDCC4, IGF1R, IGFALS, IGFBP3, IGHMBP2, IGLV1-51, IGLV10-54, IGLV6-57, IGSF23, IGSF9, IKBIP, IKBKG, IKZF3,
IKZF4, IKZF5, IL10RB, IL11RA, IL12A, IL13RA1, IL17B, IL17RB, IL17RC, IL18R1, IL1B, IL1R1, IL1RN, IL32, IL34, IL4I1, IL4R, IL5, IL6, IL6R, ILDR1, ILF3, ILK, IMPA1, IMPDH1,
IMPDH2, INAFM1, INAVA, ING1, ING3, ING4, ING5, INHBE, INKA2, INMT, INMT-MINDY4, INO80B, INO80B-WBP1, INO80C, INO80D, INPP5B, INPP5K, INSIG2, INSL6, INSR, INTS1, INTS10, INTS12, INTS14, INTS4,
INTS5, INTS6, INTS7, INTS9, INTU, IPO11, IPO13, IPO4, IPO7, IPO8, IPPK, IQANK1, IQCK, IQGAP2, IQGAP3, IQSEC1, IREB2, IRF2, IRF2BP1, IRF2BP2, IRF2BPL, IRF9, IRS1, ISCA2, ISG15,
ISG20, ISL2, ISLR2, ISM1, IST1, ISX, ITFG1, ITGA1, ITGA2B, ITGA3, ITGA6, ITGA7, ITGAE, ITGAL, ITGB1, ITGB1BP1, ITGB1BP2, ITGB2, ITGB5, ITIH1, ITIH2, ITIH3, ITIH4, ITK, ITPR1,
ITPR2, ITPRID2, IWS1, IZUMO4, JADE1, JAG1, JAGN1, JAK3, JAML, JARID2, JMJD1C, JMJD4, JMY, JOSD1, JOSD2, JPT2, JRK, JSRP1, JUNB, JUND, KALRN, KANK1, KANK4, KANSL1, KANSL3,
KARS1, KAT2A, KAT2B, KAT6A, KAT6B, KATNA1, KATNAL2, KATNB1, KAZALD1, KBTBD2, KBTBD4, KBTBD6, KBTBD7, KBTBD8, KCNA6, KCNAB2, KCNB1, KCNE3, KCNH6, KCNIP2, KCNJ11, KCNJ15, KCNJ9, KCNK12, KCNS2,
KCNT1, KCTD10, KCTD11, KCTD14, KCTD15, KCTD16, KCTD18, KCTD20, KCTD3, KCTD5, KCTD6, KCTD9, KDELR1, KDELR2, KDM1A, KDM2A, KDM2B, KDM3A, KDM3B, KDM4B, KDM4C, KDM4D, KDM5A, KDM6A, KDM6B,
KDM8, KDSR, KEAP1, KHDC4, KHDRBS1, KHDRBS3, KHK, KHNYN, KIAA0232, KIAA0319, KIAA0513, KIAA0586, KIAA0753, KIAA0825, KIAA1143, KIAA1191, KIAA1217, KIAA1549, KIAA1586, KIAA1958, KIDINS220, KIF13B, KIF15, KIF16B, KIF18A,
KIF20B, KIF21A, KIF22, KIF25, KIF2A, KIF4A, KIF9, KIFBP, KIFC1, KIFC2, KIFC3, KIZ, KLB, KLC1, KLC2, KLC4, KLF10, KLF11, KLF13, KLF15, KLF2, KLF3, KLF4, KLF5, KLF7,
KLHDC10, KLHDC2, KLHDC4, KLHDC8A, KLHL12, KLHL17, KLHL18, KLHL20, KLHL21, KLHL22, KLHL27, KLHL28, KLHL38, KLHL41, KLKB1, KLLN, KLRG1, KMT2A, KMT2C, KMT2D, KMT5C, KNG1, KNL1, KNOP1, KNSTRN,
KPNA1, KPNA5, KPNA6, KPNA7, KRABD2, KRAS, KREMEN1, KRI1, KRR1, KRT18, KRT23, KRT7, KRT8, KRTAP12-3, KRTAP3-1, KRTAP5-7, KRTCAP2, KSR1, KYNU, L3MBTL1, LACC1, LACTB, LACTBL1, LAMA4, LAMB2,
LAMC1, LAMP1, LAMP2, LAMP3, LAMTOR1, LAMTOR2, LAMTOR3, LANCL1, LARGE1, LARP1, LARP1B, LARP4, LARP4B, LARP7, LARS2, LASP1, LATS2, LCAT, LCK, LCN15, LCOR, LCORL, LDB1, LDHA, LDLR,
LDLRAD4, LDLRAP1, LEAP2, LEF1, LEMD2, LEMD3, LEPR, LEPROT, LETM1, LFNG, LGALS1, LGALS8, LGALSL, LGI4, LGR4, LGR5, LHFPL4, LHFPL5, LHX3, LHX6, LHX9, LIFR, LIG4, LIM2, LIME1,
LIMK2, LIMS1, LIN28B, LIN52, LIN54, LIN7C, LIPE, LIPT1, LIPT2, LITAFD, LLGL2, LMAN1L, LMAN2, LMAN2L, LMBR1, LMBR1L, LMBRD1, LMF2, LMNB1, LMNTD2, LMO3, LMO4, LMO7, LMTK2, LNPEP,
LOC102724159, LOC102724560, LOC441493, LONP1, LONRF1, LONRF3, LOX, LOXL4, LPAR6, LPCAT3, LPGAT1, LPIN1, LPIN2, LPP, LPXN, LRBA, LRCH3, LRCH4, LRIG1, LRIG3, LRMDA, LRP1, LRP10, LRP2BP, LRP3,
LRP6, LRRC1, LRRC2, LRRC23, LRRC28, LRRC37A3, LRRC37B, LRRC40, LRRC47, LRRC57, LRRC59, LRRC75B, LRRC8A, LRRC8D, LRRC8E, LRRC9, LRRD1, LRRFIP1, LRRFIP2, LRRK1, LRSAM1, LRTM1, LRTOMT, LRWD1, LSAMP,
LSG1, LSM11, LSM14A, LSM5, LSR, LSS, LTA4H, LTAP1, LTBP1, LTBR, LTO1, LTV1, LUC7L, LUC7L3, LY6G5C, LYAR, LYNX1, LYPD5, LYPLA1, LYPLA2, LYRM7, LYRM9, LYSMD1, LYZ, LZTFL1,
LZTR1, LZTS2, M6PR, MAB21L3, MACF1, MACROD1, MACROH2A1, MACROH2A2, MAD1L1, MAD2L2, MADCAM1, MADD, MAFA, MAFB, MAFF, MAFK, MAG, MAGI1, MAGI2, MAGIX, MAGOH, MAGOHB, MAGT1, MAK, MAK16,
MAL2, MALSU1, MALT1, MAMDC2, MAML3, MAMSTR, MAN1A1, MAN1A2, MAN1B1, MAN2A1, MAN2B2, MAN2C1, MANSC1, MAOA, MAOB, MAP1LC3B, MAP2, MAP2K1, MAP2K2, MAP2K3, MAP2K4, MAP3K11, MAP3K13, MAP3K7, MAP3K8,
MAP3K9, MAP4, MAP4K3, MAP4K5, MAPK11, MAPK13, MAPK14, MAPK1IP1L, MAPK6, MAPK8, MAPK8IP2, MAPK8IP3, MAPKAPK3, MAPRE2, MAPT, MARCHF3, MARCHF4, MARCHF5, MARCHF7, MARCHF8, MARCHF9, MARCKS, MARCKSL1, MARK4, MARS1,
MARVELD2, MASP1, MASP2, MAST2, MASTL, MATCAP2, MATK, MATN3, MATR3, MAZ, MB, MB21D2, MBD1, MBD2, MBD3, MBD5, MBD6, MBIP, MBL2, MBLAC1, MBNL1, MBNL2, MBNL3, MBOAT4, MBOAT7,
MBP, MBTPS1, MBTPS2, MC1R, MCAT, MCC, MCCC1, MCEE, MCF2L2, MCFD2, MCHR1, MCL1, MCM10, MCM3AP, MCM4, MCM6, MCM7, MCM8, MCMBP, MCOLN1, MCRIP2, MCRS1, MCU, MDC1, MDH2,
MDK, MDM2, MDM4, MDN1, MECR, MED1, MED11, MED13, MED14, MED15, MED16, MED17, MED18, MED22, MED23, MED24, MED26, MED27, MED4, MED6, MED7, MED8, MED9, MEF2A, MEF2B,
MEGF11, MEGF9, MEI1, MEIS1, MEIS2, MELTF, MEP1A, MEPCE, MESD, MET, METAP1D, METAP2, METTL13, METTL15, METTL16, METTL18, METTL22, METTL25, METTL26, METTL2A, METTL2B, METTL4, METTL5, METTL6, METTL8,
METTL9, MEX3D, MFAP1, MFAP3, MFAP3L, MFF, MFGE8, MFN2, MFSD1, MGAT1, MGAT2, MGAT4A, MGAT4B, MGAT5, MGRN1, MGST1, MGST2, MIA3, MICAL2, MICB, MICU1, MICU2, MICU3, MID1IP1, MIDEAS,
MIDN, MIEF1, MIEN1, MIER1, MIGA1, MIMS2, MIOS, MIPEP, MIPOL1, MIS12, MIS18BP1, MISFA, MISO1, MISP3, MITD1, MITF, MIX23, MIXL1, MKKS, MKLN1, MKNK1, MKRN1, MKRN2, MKS1, MLF2,
MLH3, MLIP, MLLT1, MLLT10, MLLT3, MLLT6, MLST8, MMACHC, MMP15, MMP17, MMP2, MMP25, MMS19, MMUT, MNAT1, MND1, MNMIP1, MNS1, MNT, MOB3A, MOB3C, MOB4, MOGAT2, MOGAT3, MOGS,
MOK, MON1A, MON2, MORF4L1, MORF4L2, MORN1, MOV10, MPG, MPHOSPH10, MPHOSPH8, MPIG6B, MPLKIP, MPP1, MPPE1, MPST, MPZL2, MRAS, MRFAP1L1, MRGPRF, MRM1, MROH1, MRPL1, MRPL12, MRPL13, MRPL16,
MRPL18, MRPL2, MRPL21, MRPL24, MRPL27, MRPL28, MRPL3, MRPL30, MRPL33, MRPL34, MRPL35, MRPL36, MRPL38, MRPL39, MRPL4, MRPL40, MRPL41, MRPL44, MRPL45, MRPL46, MRPL48, MRPL55, MRPL57, MRPL58, MRPL9,
MRPS10, MRPS14, MRPS15, MRPS16, MRPS17, MRPS18A, MRPS18C, MRPS2, MRPS21, MRPS23, MRPS25, MRPS26, MRPS28, MRPS31, MRPS34, MRPS35, MRRF, MRTFA, MRTFB, MSANTD3, MSH2, MSH5, MSI2, MSL2, MSLN
